Organism: Mus musculus
Source: Gene Ontology annotations
Aspect: molecular function
Evidence codes: IBA biological aspect of ancestor; IEA electronic annotation; ISO sequence orthology; ISS sequence or structural similarity

Genes annotated directly (4):
- Ggcx (gamma-glutamyl carboxylase): enables, IBA; ISO
- Ttpa (tocopherol (alpha) transfer protein): enables, ISO
- Pank3 (pantothenate kinase 3): enables, ISS; IEA; ISO
- Pygl (liver glycogen phosphorylase): enables, IEA; ISO

Further genes annotated to more specific terms (127):
Aadat, Abat, Abca4, Acaca, Acacb, Accs, Accsl, Adh4, Adh7, Afm, Agxt, Agxt2, Akr1b10, Akr1b8, Alas1, Alas2, Alb, Aldh1a2, Cblif, Cbs, Cd320, Cisd1, Comp, Csad, Cth,
Cyp2r1, Cyp2w1, Ddc, Dhfr, Dhtkd1, Dmgdh, Egln1, Egln2, Egln3, Etnppl, Fasn, Folr1, Folr2, Ftcd, Gad1, Gad2, Gadl1, Gc, Gcat, Gldc, Gnmt, Got1, Got1l1, Got2, Gpt,
Gpt2, Hacl1, Hacl2, Hdc, Hlcs, Kyat1, Kyat3, Kynu, Lrat, Mmab, Mmut, Mocos, Mtarc1, Mtarc2, Mthfs, Mthfsl, Mtr, Nfs1, Npc1l1, Oat, Ogdh, Ogdhl, Ogfod1, Ogfod2, Ogfod3,
Opn3, Opn4, Opn5, P3h1, P3h2, P3h3, P4ha1, P4ha2, P4ha3, P4htm, Pcx, Pdxdc1, Pdxk, Phyh, Phykpl, Plod1, Plod2, Plod3, Plpbp, Pnpo, Psat1, Pygb, Pygm, Rbp1, Rbp2,
Rbp3, Rbp4, Rgr, Rho, Rlbp1, Sardh, Scly, Sds, Sdsl, Sgpl1, Shmt1, Shmt2, Slc19a1, Sptlc1, Sptlc2, Sptlc3, Srr, Tat, Tcn2, Thnsl2, Tkt, Tktl1, Tktl2, Tpk1, Tyms,
Uros, Vdr

GO term: vitamin binding
Binding to a vitamin, one of a number of unrelated organic substances that occur in many foods in small amounts and that are necessary in trace amounts for the normal metabolic functioning of the body.
Identifier: GO:0019842
Parent terms: is a small molecule binding
Child terms with annotated genes: vitamin D binding (4); folic acid binding (13); vitamin E binding (3); biotin binding (4); retinal binding (12); retinol binding (8); thiamine binding (1); thiamine pyrophosphate binding (8); phosphopantetheine binding (1); L-ascorbic acid binding (17); cobalamin binding (6); vitamin B6 binding (55)
